GO term: dCMP kinase activity
Species: Pseudomonas aeruginosa PAO1
Database: Gene Ontology annotations
Description: Catalysis of the reaction: ATP + dCMP = ADP + dCDP.
Identifier: GO:0036431
Synonyms: ATP:dCMP phosphotransferase activity
Parent terms: is a deoxynucleoside phosphate kinase activity, ATP as phosphate donor
Aspect: molecular function
Evidence codes: IEA electronic annotation

Genes annotated directly (1):
- cmk (cytidylate kinase): enables, IEA
